# thymidine metabolic process

Organism: Escherichia coli K-12
Source: Gene Ontology annotations
Aspect: biological process
Evidence codes: IEA electronic annotation

The chemical reactions and pathways involving thymidine, deoxyribosylthymine thymine 2-deoxyriboside, a deoxynucleoside very widely distributed but occurring almost entirely as phosphoric esters in deoxynucleotides and deoxyribonucleic acid, DNA.

Genes annotated directly (1):
- deoA (thymidine phosphorylase): involved in, IEA

Identifier: GO:0046104
Synonyms: deoxyribosylthymine metabolic process; deoxyribosylthymine metabolism; thymidine metabolism
Parent terms: is a pyrimidine deoxyribonucleoside metabolic process
